negative regulation of cardiac muscle cell apoptotic process
Homo sapiens, Harmonizome dataset GO Biological Process Annotations

Any process that decreases the rate or extent of cardiac cell apoptotic process, a form of programmed cell death induced by external or internal signals that trigger the activity of proteolytic caspases whose actions dismantle a cardiac muscle cell and result in its death. (Gene Ontology, GO_0010667)

Link: http://amigo.geneontology.org/amigo/term/GO:0010667
Set type: biological process
Association: gene-biological process associations from curated gene annotations
Measurement: association by literature curation

Genes (7):
- NKX2-5 (NK2 homeobox 5)
- HEY2 (hes related family bHLH transcription factor with YRPW motif 2)
- SFRP2 (secreted frizzled related protein 2)
- HAND2 (heart and neural crest derivatives expressed 2)
- PDPK1 (3-phosphoinositide dependent protein kinase 1)
- MYOCD (myocardin)
- ILK (integrin linked kinase)
